Organism: Homo sapiens
Source: Alliance of Genome Resources disease annotations
Evidence codes: IAGP association of genotype and phenotype; IEA electronic annotation

Associated genes (1):
- PYGL (glycogen phosphorylase L): implicated via orthology, IEA based on Pygl (Mmu), Pygl (Rno) | implicated, IAGP PMID:17705025; IAGP PMID:21646031; IAGP

Disease: glycogen storage disease VI
A glycogen storage disease characterized by enlargement of the liver, moderately low blood sugar, elevated levels of acetone and other ketone bodies in the blood and moderate growth retardation.
Identifier: DOID:2754
Synonyms: glycogenosis 6; Glycogenosis Type VI; glycogenosis VI; Glycogen storage disease 6; glycogen storage disease type VI; GSD6
Parent terms: is a autosomal recessive disease; is a glycogen storage disease; is a liver disease
